# Cartilage destruction

Organism: Homo sapiens
Source: Human Phenotype Ontology gene annotations

Genes with this phenotype in their diseases (4):
- COL2A1 (collagen type II alpha 1 chain): Legg-Calvé-Perthes disease (ORPHA:2380, very frequent)
- F8 (coagulation factor VIII): Moderate hemophilia A (ORPHA:169805, occasional)
- HGD (homogentisate 1,2-dioxygenase): Alkaptonuria (ORPHA:56, frequent)
- HLA-B (major histocompatibility complex, class I, B): Reactive arthritis (ORPHA:29207, very frequent)

Identifier: HP:0100773
Parent terms: is a Abnormal cartilage morphology
